# PMC9365794-41531 2022 366 MOESM5 ESM.xlsx-LRRK2-Parkinson S Disease LRRK2

Organism: Homo sapiens
Source: Enrichr library Rummagene kinases
Set type: gene sets mined from supplementary tables of open-access papers
Resource: https://rummagene.com/

Genes (48):
- COX4I1 (cytochrome c oxidase subunit 4I1)
- COX5A (cytochrome c oxidase subunit 5A)
- COX5B (cytochrome c oxidase subunit 5B)
- COX6A1 (cytochrome c oxidase subunit 6A1)
- COX6B1 (cytochrome c oxidase subunit 6B1)
- COX6C (cytochrome c oxidase subunit 6C)
- COX7A2 (cytochrome c oxidase subunit 7A2)
- COX7A2P2 (cytochrome c oxidase subunit 7A2 pseudogene 2)
- COX7B (cytochrome c oxidase subunit 7B)
- COX7C (cytochrome c oxidase subunit 7C)
- COX8A (cytochrome c oxidase subunit 8A)
- COXFA4 (cytochrome c oxidase associated subunit FA4)
- CYCS (cytochrome c, somatic)
- NDUFA11 (NADH:ubiquinone oxidoreductase subunit A11)
- NDUFA12 (NADH:ubiquinone oxidoreductase subunit A12)
- NDUFA13 (NADH:ubiquinone oxidoreductase subunit A13)
- NDUFA3 (NADH:ubiquinone oxidoreductase subunit A3)
- NDUFA5 (NADH:ubiquinone oxidoreductase subunit A5)
- NDUFA6 (NADH:ubiquinone oxidoreductase subunit A6)
- NDUFA8 (NADH:ubiquinone oxidoreductase subunit A8)
- NDUFAB1 (NADH:ubiquinone oxidoreductase subunit AB1)
- NDUFB1 (NADH:ubiquinone oxidoreductase subunit B1)
- NDUFB10 (NADH:ubiquinone oxidoreductase subunit B10)
- NDUFB11 (NADH:ubiquinone oxidoreductase subunit B11)
- NDUFB2 (NADH:ubiquinone oxidoreductase subunit B2)
- NDUFB3 (NADH:ubiquinone oxidoreductase subunit B3)
- NDUFB6 (NADH:ubiquinone oxidoreductase subunit B6)
- NDUFB7 (NADH:ubiquinone oxidoreductase subunit B7)
- NDUFB8 (NADH:ubiquinone oxidoreductase subunit B8)
- NDUFB9 (NADH:ubiquinone oxidoreductase subunit B9)
- NDUFC2 (NADH:ubiquinone oxidoreductase subunit C2)
- NDUFC2-KCTD14 (NDUFC2-KCTD14 readthrough)
- NDUFS3 (NADH:ubiquinone oxidoreductase core subunit S3)
- NDUFS6 (NADH:ubiquinone oxidoreductase subunit S6)
- NDUFV2 (NADH:ubiquinone oxidoreductase core subunit V2)
- PARK7 (Parkinsonism associated deglycase)
- SNCA (synuclein alpha)
- UBB (ubiquitin B)
- UBE2G1 (ubiquitin conjugating enzyme E2 G1)
- UBE2L3 (ubiquitin conjugating enzyme E2 L3)
- UBE2L5 (ubiquitin conjugating enzyme E2 L5)
- UCHL1 (ubiquitin C-terminal hydrolase L1)
- UQCR11 (ubiquinol-cytochrome c reductase, complex III subunit XI)
- UQCRH (ubiquinol-cytochrome c reductase hinge protein)
- UQCRHL (ubiquinol-cytochrome c reductase hinge protein like)
- UQCRQ (ubiquinol-cytochrome c reductase complex III subunit VII)
- VDAC1 (voltage dependent anion channel 1)
- VDAC3 (voltage dependent anion channel 3)

Study: PMC9365794
